Organism: Macaca mulatta
Source: Gene Ontology annotations
Aspect: cellular component
Evidence codes: IBA biological aspect of ancestor; IEA electronic annotation

Genes annotated directly (1):
- OVGP1 (oviductal glycoprotein 1): located in, IEA

Genes annotated directly: is active in, IBA | located in, IEA (4):
- ZP1 (zona pellucida glycoprotein 1)
- ZP2 (zona pellucida glycoprotein 2)
- ZP3 (zona pellucida glycoprotein 3)
- ZP4 (zona pellucida glycoprotein 4)

GO term: egg coat
A specialized extracellular matrix that surrounds the plasma membrane of the ovum of animals. The egg coat provides structural support and can play an essential role in oogenesis, fertilization and early development.
Identifier: GO:0035805
Parent terms: is a specialized extracellular matrix
